Dmel\CG12744 (uncharacterized protein)
Drosophila melanogaster, TFLink, small- and large-scale evidence

Targets (35):
- px (plexus)
- Rtnl1 (Reticulon-like1)
- CG13390-RA
- CG8132 (uncharacterized protein)
- ph-p (polyhomeotic proximal)
- Tcs5 (Threonyl-carbamoyl synthesis 5)
- GstE13 (Glutathione S transferase E13)
- jp (junctophilin)
- Hexo2 (Hexosaminidase 2)
- px-RC
- Reps (RALBP1 associated Eps domain containing)
- CHMP2B (Charged multivesicular body protein 2b)
- Ripalpha (RPA-interacting protein alpha)
- mRpS23 (mitochondrial ribosomal protein S23)
- CG5757 (uncharacterized protein)
- Pex11
- CG13390 (uncharacterized protein)
- pigs (pickled eggs)
- Ten-a (Tenascin accessory)
- CG5611 (uncharacterized protein)
- RpL34b (Ribosomal protein L34b)
- sp3 (spermathreecae)
- Ugalt (UDP-galactose transporter)
- CG12935 (uncharacterized protein)
- Rtnl1-RD
- goe (gone early)
- CG1792 (uncharacterized protein)
- RpL7 (Ribosomal protein L7)
- CG17294 (uncharacterized protein)
- CG1607 (uncharacterized protein)
- l(2)gd1 (lethal (2) giant discs 1)
- CG8320 (uncharacterized protein)
- eIF2Bbeta (eukaryotic translation initiation factor 2B subunit beta)
- Mtl (Mig-2-like)
- CenG1A (Centaurin gamma 1A)
